Organism: Homo sapiens
Source: miEAA, miRPathDB GO Molecular function mature

microRNAs (94):
hsa-miR-193b-3p, hsa-miR-4763-3p, hsa-miR-491-5p, hsa-miR-222-3p, hsa-miR-30a-5p, hsa-miR-519a-3p, hsa-miR-15b-5p, hsa-miR-92b-3p, hsa-miR-3201, hsa-miR-27a-3p, hsa-miR-4527, hsa-miR-625-3p, hsa-miR-6503-5p, hsa-miR-519b-3p, hsa-miR-5696, hsa-miR-155-5p, hsa-miR-138-5p, hsa-miR-4504, hsa-miR-16-5p, hsa-miR-133b, hsa-miR-29a-3p, hsa-miR-152-3p, hsa-miR-182-5p, hsa-miR-574-3p, hsa-miR-1207-5p,
hsa-miR-135a-5p, hsa-miR-195-5p, hsa-miR-196a-5p, hsa-miR-31-5p, hsa-miR-892b, hsa-miR-29c-3p, hsa-miR-505-3p, hsa-miR-200b-3p, hsa-miR-323a-3p, hsa-miR-145-5p, hsa-miR-486-3p, hsa-miR-6763-5p, hsa-miR-324-3p, hsa-miR-1343-5p, hsa-miR-18a-5p, hsa-miR-133a-3p, hsa-miR-3175, hsa-miR-15a-5p, hsa-miR-519c-3p, hsa-miR-153-5p, hsa-miR-92a-3p, hsa-miR-124-3p, hsa-miR-126-3p, hsa-miR-30b-5p, hsa-miR-503-5p,
hsa-miR-22-3p, hsa-miR-34a-5p, hsa-miR-369-3p, hsa-miR-23a-3p, hsa-miR-125a-5p, hsa-miR-200a-3p, hsa-miR-6068, hsa-miR-21-5p, hsa-miR-29b-3p, hsa-miR-17-5p, hsa-miR-149-5p, hsa-miR-939-5p, hsa-miR-3150a-3p, hsa-miR-200c-3p, hsa-miR-142-5p, hsa-miR-206, hsa-miR-615-3p, hsa-miR-509-3-5p, hsa-miR-378a-3p, hsa-miR-497-5p, hsa-miR-19a-3p, hsa-miR-148a-3p, hsa-miR-100-5p, hsa-miR-708-5p, hsa-miR-196b-5p,
hsa-miR-221-3p, hsa-miR-744-5p, hsa-miR-4791, hsa-miR-668-3p, hsa-miR-1180-3p, hsa-miR-30c-5p, hsa-miR-4796-3p, hsa-let-7b-5p, hsa-miR-429, hsa-miR-518c-3p, hsa-miR-199a-5p, hsa-miR-96-5p, hsa-miR-451a, hsa-miR-140-5p, hsa-miR-218-5p, hsa-miR-484, hsa-miR-106a-5p, hsa-miR-20a-5p, hsa-miR-186-5p

microRNA set: protein kinase binding
